alanine-tRNA ligase activity
Escherichia coli K-12, Gene Ontology annotations

Catalysis of the reaction: ATP + L-alanine + tRNA(Ala) = AMP + diphosphate + L-alanyl-tRNA(Ala).

Identifier: GO:0004813
Synonyms: alanyl-tRNA synthetase activity
Parent terms: is a aminoacyl-tRNA ligase activity
Aspect: molecular function
Evidence codes: EXP inferred from experiment; IBA biological aspect of ancestor; IDA direct assay; IEA electronic annotation

Genes annotated directly (1):
- alaS (alanine--tRNA ligase/DNA-binding transcriptional repressor): enables, EXP PMID:30274179; IDA PMID:7005211; IEA; IBA
